Gene set: genomic instability; spinocerebellar ataxias
Species: Homo sapiens
Database: Harmonizome dataset GAD Gene-Disease Associations
Description: disease cluster belonging to disease group unknown (Genetic Association Database)
Set type: disease
Association: gene-disease associations curated from genetic association studies
Measurement: genetic association by data aggregation from genome-wide association and other genetic association studies

Genes (10):
TBP, PPP2R2B, ATXN2, CACNA1A, ATXN3, ATXN8OS, FMR1, ATXN1, ATXN7, ATN1
